# cation binding

Organism: Escherichia coli K-12
Source: Gene Ontology annotations
Aspect: molecular function
Further genes annotated only to more specific terms: 566
Evidence codes: IDA direct assay; IEA electronic annotation

Binding to a cation, a charged atom or group of atoms with a net positive charge.

Genes annotated directly (2):
- aceA (isocitrate lyase): enables, IDA PMID:3291954
- glgB (1,4-alpha-glucan branching enzyme): enables, IEA

Identifier: GO:0043169
Parent terms: is a ion binding
Child terms with annotated genes: AMP binding (5); spermidine binding (3); putrescine binding (3); thiamine binding (1); thiamine pyrophosphate binding (11); arginine binding (2); metal ion binding (554); L-glutamine binding (1); L-leucine binding (1); serine binding (1); tryptophan binding (1); S-adenosyl-L-methionine binding (4)
